Relations of Homo sapiens APOC2 in curated interaction databases, through Pathway Commons

APOC2 interacts with ADGRG2 (HPRD) [PMID 15174051]; ADRA1B (HPRD) [PMID 15174051]; AGA (HPRD) [PMID 15174051]; AHSG (HPRD) [PMID 15174051]; ALB (IntAct/BioGRID/HPRD) [PMID 15174051]; AMPD3 (HPRD) [PMID 15174051]; AP1M1 (HPRD) [PMID 15174051]; AP4E1 (HPRD) [PMID 15174051]; APOA1 (BioGRID/HPRD) [PMID 15174051, 24981860]; APOA2 (IntAct/BioGRID/HPRD) [PMID 8245722, 15174051, 24981860]; APOA4 (HPRD) [PMID 15174051]; APOC1 (HPRD) [PMID 15174051]; APOC3 (HPRD) [PMID 15174051]; APOE (IntAct/BioGRID/HPRD) [PMID 8245722, 15174051, 33961781]; APOL2 (BioGRID) [PMID 32296183]; ATM (HPRD) [PMID 15174051]; BBC3 (HPRD) [PMID 15174051]; BCL2L2 (BioGRID) [PMID 32296183]; BCL2L2-PABPN1 (BioGRID) [PMID 32296183]; CABLES1 (HPRD) [PMID 15174051]; CAMTA1 (HPRD) [PMID 15174051]; CDC45 (HPRD) [PMID 15174051]; CDCP1 (HPRD) [PMID 15174051]; CEP44 (HPRD) [PMID 15174051]; CFB (HPRD) [PMID 15174051].
APOC2 interacts with CFD (HPRD) [PMID 15174051]; CFH (HPRD) [PMID 15174051]; CFTR (IntAct) [PMID 35156780]; CHKB (HPRD) [PMID 15174051]; CLCA2 (HPRD) [PMID 15174051]; CNOT1 (HPRD) [PMID 15174051]; CRB1 (HPRD) [PMID 15174051]; CROCCP2 (BioGRID) [PMID 33961781]; CROT (HPRD) [PMID 15174051]; CRYAB (BioGRID) [PMID 23159935]; CST3 (HPRD) [PMID 15174051]; CTSB (BioGRID) [PMID 26208400]; CTSL (HPRD) [PMID 15174051]; DCD (HPRD) [PMID 15174051]; DERL1 (HPRD) [PMID 15174051]; DGKG (HPRD) [PMID 15174051]; DIABLO (BioGRID) [PMID 32296183]; DICER1 (HPRD) [PMID 15174051]; DMD (HPRD) [PMID 15174051]; DSCR4 (BioGRID) [PMID 33961781]; F2 (HPRD) [PMID 15174051]; F7 (HPRD) [PMID 15174051]; FGA (HPRD) [PMID 15174051]; FN1 (HPRD) [PMID 15174051]; GABBR1 (HPRD) [PMID 15174051].
APOC2 interacts with GAD2 (BioGRID) [PMID 32296183]; GARIN5B (HPRD) [PMID 15174051]; GCN1 (HPRD) [PMID 15174051]; GFAP (HPRD) [PMID 15174051]; GJC2 (HPRD) [PMID 15174051]; GRAP2 (HPRD) [PMID 15174051]; GSDMA (BioGRID) [PMID 32296183]; GSN (HPRD) [PMID 15174051]; HNF4A (BIND) [PMID 14988562]; HP (HPRD) [PMID 15174051]; HPX (HPRD) [PMID 15174051]; IFI27 (BioGRID) [PMID 32296183]; IGDCC4 (HPRD) [PMID 15174051]; IGHG1 (HPRD) [PMID 15174051]; IGKC (HPRD) [PMID 15174051]; ITGA2 (HPRD) [PMID 15174051]; ITGB5 (HPRD) [PMID 15174051]; ITIH1 (HPRD) [PMID 15174051]; JARID2 (HPRD) [PMID 15174051]; KCNMA1 (HPRD) [PMID 15174051]; KLK3 (HPRD) [PMID 15174051]; KRT1 (HPRD) [PMID 15174051]; KRT10 (HPRD) [PMID 15174051]; KRT13 (HPRD) [PMID 15174051]; KRT14 (HPRD) [PMID 15174051].
APOC2 interacts with KRT16 (HPRD) [PMID 15174051]; KRT5 (HPRD) [PMID 15174051]; KRT6A (HPRD) [PMID 15174051]; KRT6B (HPRD) [PMID 15174051]; KRT9 (HPRD) [PMID 15174051]; LAT (HPRD) [PMID 15174051]; LDB3 (HPRD) [PMID 15174051]; LETMD1 (BioGRID) [PMID 32296183]; LPL (HPRD) [PMID 10727238]; MAIP1 (BioGRID) [PMID 32296183]; MED21 (IntAct/BioGRID) [PMID 24981860]; MIA2 (HPRD) [PMID 15174051]; MICOS10 (BioGRID) [PMID 32296183]; MICOS13 (BioGRID) [PMID 32296183]; MYL4 (HPRD) [PMID 15174051]; NCOA3 (HPRD) [PMID 15174051]; NFU1 (BioGRID) [PMID 32296183]; NLRC4 (HPRD) [PMID 15174051]; NPHS1 (HPRD) [PMID 15174051]; OBSL1 (HPRD) [PMID 15174051]; OR2T6 (HPRD) [PMID 15174051]; OR3A2 (HPRD) [PMID 15174051]; OR8D2 (HPRD) [PMID 15174051]; PALB2 (HPRD) [PMID 15174051]; PCDH1 (HPRD) [PMID 15174051].
APOC2 interacts with PCED1B (HPRD) [PMID 15174051]; PDE4B (HPRD) [PMID 15174051]; PDZRN4 (HPRD) [PMID 15174051]; PEG3 (HPRD) [PMID 15174051]; PF4V1 (HPRD) [PMID 15174051]; PLA2G4F (HPRD) [PMID 15174051]; PLAG1 (HPRD) [PMID 15174051]; PORCN (BioGRID) [PMID 32296183]; POU6F2 (HPRD) [PMID 15174051]; PPBP (HPRD) [PMID 15174051]; PRG4 (HPRD) [PMID 15174051]; PRSS3 (HPRD) [PMID 15174051]; QTRT2 (HPRD) [PMID 15174051]; RANBP2 (HPRD) [PMID 15174051]; RANBP3 (HPRD) [PMID 15174051]; RESF1 (HPRD) [PMID 15174051]; RLF (HPRD) [PMID 15174051]; RNF166 (BioGRID) [PMID 33961781]; RSAD2 (BioGRID) [PMID 32296183]; RYR2 (HPRD) [PMID 15174051]; SACS (HPRD) [PMID 15174051]; SCAF1 (HPRD) [PMID 15174051]; SCN5A (HPRD) [PMID 15174051]; SEC61B (HPRD) [PMID 15174051]; SEMA6C (HPRD) [PMID 15174051].
APOC2 interacts with SENP2 (BioGRID) [PMID 32296183]; SERPING1 (HPRD) [PMID 15174051]; SETX (HPRD) [PMID 15174051]; SGO2 (HPRD) [PMID 15174051]; SH3BP5 (HPRD) [PMID 15174051]; SLA2 (HPRD) [PMID 15174051]; SLC1A5 (HPRD) [PMID 15174051]; SLC25A13 (HPRD) [PMID 15174051]; SLC9A8 (HPRD) [PMID 15174051]; SNAP47 (BioGRID) [PMID 32296183]; SOAT1 (BioGRID) [PMID 33961781]; SORBS3 (HPRD) [PMID 15174051]; SPAST (HPRD) [PMID 15174051]; SPATA31A7 (HPRD) [PMID 15174051]; ST13 (HPRD) [PMID 15174051]; SYT16 (BioGRID) [PMID 32296183]; TBC1D20 (BioGRID) [PMID 32296183]; THBD (BioGRID) [PMID 32296183]; THRAP3 (HPRD) [PMID 15174051]; TIAM1 (HPRD) [PMID 15174051]; TIMMDC1 (BioGRID) [PMID 32296183]; TLN2 (HPRD) [PMID 15174051]; TMEM115 (HPRD) [PMID 15174051]; TMEM14B (BioGRID) [PMID 32296183]; TPRG1 (BioGRID) [PMID 32296183].
APOC2 interacts with TRAPPC11 (HPRD) [PMID 15174051]; TSC22D1 (HPRD) [PMID 15174051]; TTN (HPRD) [PMID 15174051]; TTPA (IntAct/BioGRID) [PMID 32296183]; TTPAL (HPRD) [PMID 15174051]; TTR (HPRD) [PMID 15174051]; UBQLN1 (BioGRID) [PMID 32296183]; UBQLN2 (BioGRID) [PMID 32296183]; XAGE3 (BioGRID) [PMID 33961781]; ZNF232 (HPRD) [PMID 15174051]; ZNF292 (HPRD) [PMID 15174051].